Gene set: RNA polymerase I transcription
Species: Homo sapiens
Database: Enrichr library BioPlanet 2019
Set type: genes taking part in a curated pathway
Resource: https://tripod.nih.gov/bioplanet/

Genes (55):
TTF1, H2AC4, H2AC6, POLR1C, H2BC26, H2AX, MAPK3, CBX3, H2BC11, MBD2, GTF2H3, GTF2H4, RRN3, TAF1A, H2AC14, H2AZ1, KAT2B, H2AB1, H2BC12L, H3C15, ERCC3, H2BC17, TAF1C, POLR2K, H3C1,
ERCC6, GTF2H2, TAF1B, ERCC2, CAVIN1, H2BC3, MNAT1, GTF2H1, H2BC5, POLR2H, H3-3A, H4C1, H2BC12, H2BC14, UBTF, H2BC4, H2AC7, H2BC15, H2BC1, POLR1D, CDK7, H2BC21, H2BC9, CCNH, H2AC20,
H2BC13, POLR1A, H2AC18, EHMT2, POLR1B
